Brain Stem Neoplasms
Rattus norvegicus, Rat Genome Database disease ontology annotations

Benign and malignant intra-axial tumors of the MESENCEPHALON; PONS; or MEDULLA OBLONGATA of the BRAIN STEM. Primary and metastatic neoplasms may occur in this location. Clinical features include ATAXIA, cranial neuropathies (see CRANIAL NERVE DISEASES), NAUSEA, hemiparesis (see HEMIPLEGIA), and quadriparesis. Primary brain stem neoplasms are more frequent in children. Histologic subtypes include GLIOMA; HEMANGIOBLASTOMA; GANGLIOGLIOMA; and EPENDYMOMA.

Identifier: DOID:9002777
Synonyms: Brain Stem Neoplasm; Brainstem Neoplasm; Brainstem Neoplasms; Brain Stem Tumor; Brainstem Tumor; Brain Stem Tumors
Parent terms: is a Infratentorial Neoplasms
Evidence codes: ISO sequence orthology

Genes annotated directly (4):
- Cdk4 (cyclin-dependent kinase 4): ISO from CTD PMID:24098593
- Cdk6 (cyclin-dependent kinase 6): ISO from CTD PMID:24098593
- Cdkn2a (cyclin-dependent kinase inhibitor 2A): ISO from CTD PMID:24098593
- Ppm1d (protein phosphatase, Mg2+/Mn2+ dependent, 1D): ISO from CTD PMID:24880341
